# rhombomere 3 morphogenesis

Organism: Danio rerio
Source: FishEnrichr library Phenotype GeneRIF Predicted zscore
Set type: genes predicted for the term from their co-expression with genes already linked to it

Genes (100):
ackr3b, ajuba, alcamb, amotl2a, arf1, bms1, boc, ccndx, cdh2, cdkn1ca, cdon, cdx4, cemip2, cers2b, cldn5a, col18a1a, col4a6, crabp2b, cxcl12b, cyp26c1, cyp2aa9, dag1, dbx1b, dla, dlc,
dld, dlx3b, dusp6, e2f7, efemp2a, efnb2b, epha4a, ephb4a, ephb4b, ewsr1a, fbn3, fezf2, fgf3, fgf4, fgfr2, foxc1a, frem1b, fzd2, fzd7a, gata5, gli1, gli2a, gli2b, gpc4, greb1,
her12, her2, her8a, hes3, hmcn2, hoxb1a, hoxc9a, hoxd4a, igf2bp1, ism1, jam3b, kdm6ba, krt8, lama1, lamb1a, lfng, lft1, meis3, meox1, msgn1, myf5, neurog1, nkx2.7, nkx6-1, nog1,
notch3, nr2e1, nrarpa, olig4, otx2a, pard6gb, pax3b, pes1, plod1a, ptch2, rax, sae1, sec31a, serpinh1b, smo, sox2, sulf1, tfap2a, vangl2, wls, wnt5b, yap1, ybx1, zbtb16a, znf503
